Transcription factor: CREB3L4 (cAMP responsive element binding protein 3 like 4)
Species: Homo sapiens
Database: ChEA3 tissue library, brain
Content: genes co-expressed with the factor in samples of this tissue

Co-expressed genes (300):
ACBD3, RP11-474L11.5, ZNF334, CDC42EP3P1, SEC14L1P1, TGIF2LY, HNRNPFP1, SPICE1, RPL26P3, DEFB122, AC011816.1, RP11-8J9.5, DOK5, RPL35AP31, SSX3, NMNAT1P4, RPL23AP58, TAS1R2, MYD88, CKS1BP7, XXBAC-B562F10.11, RP11-702L6.1, RP11-2J18.1, BRIX1, CRHR2,
RPS15AP32, UPB1, COX6B1P5, SLC68A2P, KIF22, RBM4, SNRPE, ZNF738, VEPH1, RP11-449H3.2, EBF2, RP11-326A13.3, RPL3, CREB5, ZNF548, NANOGP9, RP11-462B18.3, RP11-820K3.3, TEKT2, RBMX, CCN5, CHD7, ZNF665, ZFP2, SPN,
H1-8, C16orf78, FDFT1, ACSM3, RPS3, RP11-777B9.4, EYA2, TMPRSS11F, NCOA2, NDUFA9P1, OR4C45, CTB-50L17.14, TMEM131L, OR4T1P, TRIM61, RP11-749H20.3, RP4-728D4.3, KLF17P1, RPL35AP23, NASP, AC005086.2, APEX1, ZNF45, ZNF397, HNRNPR,
CA14, RP11-798K23.5, RPLP0, RP11-640N20.9, SRSF7, TP53, TSNAX-DISC1, RACK1, PRR23C, RP13-582O9.6, TROAP, NXF2B, SPANXN5, TUBB, HMGN2, PPP2R1B, IMPDH2, RARRES2P3, RPAIN, OR51H1, RP11-216F5.1, RP11-126O22.7, TUBB4BP2, MCM3, WDR62,
CNOT9, HNRNPA1, GTF2IP5, ZNF556, PRELID3BP1, SPAG11B, OCLN, OR7E140P, IFNK, TPI1, ILF2, ZNF300P1, DCAF16, CKS2, PDE9A, PSMB3, GRM6, PDK1, TMEM252, MYCN, RP11-757O6.4, ZNF286A, LSM12, RP11-95J11.1, DUX4L20,
DUX4L22, DUX4L23, DUX4L24, SLC25A14P1, RP11-323A7.1, RPL21P10, RP11-40B20.1, HNRNPC, RP11-304C12.4, MLLT10, PLCE1, CCL28, RPS4Y1, RP11-126O22.6, EEF1A1, RP1-172B20.6, AURKB, RP11-122G18.9, RDH16, CELA2A, FCRL3, B9D2, RP11-754I20.1, LY9, LAT2,
SFRP1, AC105402.2, MORN3, PTMAP6, OR13Z2P, KHSRPP1, MAGEB1, RP13-644M16.5, RP1, BEND2, GINS4, TBC1D27P, RP11-79C23.1, HLA-DRB9, DUX4L8, AC009967.3, TSKU, RBP2, RP11-567B20.1, CHEK2, DDX52, LCN1P2, IGHVII-78-1, CCNB3, RP5-905H7.4,
RP13-77O11.11, CYCTP, AC004062.2, RP11-359P18.7, AKR1A1, CT476828.1, CT476828.10, CT476828.12, CT476828.13, CT476828.14, CT476828.16, CT476828.17, CT476828.18, CT476828.19, CT476828.2, CT476828.23, CT476828.24, CT476828.25, CT476828.3, CT476828.4, CT476828.6, CT476828.9, SEPTIN14P1, AC026185.1, FADS1,
AC003958.6, IGHV2OR16-5, RP13-34L8.7, RP11-363E6.1, RP5-1014O16.9, IGLV3-7, RP11-499P1.1, RP1-139G21.4, AC015818.6, AC009969.1, RP5-1014O16.1, CPLX4, SSR2, RP13-324D24.1, RP11-529O20.2, RFPL4AP7, RP11-539E17.3, RPS28P1, AC013268.4, RP5-1014O16.10, RP11-552E4.4, RP4-655L22.5, AE000659.41, CTD-2358C21.2, IGKV2-14,
RPL7AP13, RP5-1004I9.2, RP11-432M8.20, DUX4L1, DUX4L2, DUX4L3, DUX4L5, DUX4L6, MTCYBP8, AC092881.1, RPL23AP54, RP4-555N2.4, TSPY25P, RP1-81D8.6, RP11-397K18.1, IGKV2-36, IGLJ4, CDY2B, CDY8P, RBMY2UP, RP11-147B8.3, CH17-60O17.6, RP11-417P24.1, ZYXP1, KRT18P53,
IGHVIII-25-1, RP11-651H2.1, GU182357.5, RP11-1437A8.2, RP11-564H18.1, IGHD2OR15-2A, IGHD2OR15-2B, TSPY16P, IGLV3-30, RP11-395E19.5, IGHJ1P, AC005042.1, AC006499.9, AC008622.1, AC010518.2, AC011380.1, AC012363.1, AC016734.1, AC022210.1, AC026449.1, AC055866.1, AC063956.1, AC063956.2, AC069499.1, AC073130.2,
AC098784.1, AC104581.1, AC105009.1, AL135842.1, AL138751.1, AL158839.1, AL162426.1, AL356135.1, AP001888.1, CH17-184J24.5, CR759815.1, CR847794.1, CT476828.15, CT476828.7, CT476828.8, GU182339.12, GU182339.6, GU182343.5, GU182347.12, GU182352.6, GU182354.3, GU182354.5, GU182358.3, IGHD1-1, IGHD1-14
